Organism: Canis lupus familiaris
Source: Gene Ontology annotations
Aspect: biological process
Evidence codes: IBA biological aspect of ancestor; IEA electronic annotation; ISS sequence or structural similarity

Genes annotated directly (2):
- KIT (KIT proto-oncogene, receptor tyrosine kinase): involved in, ISS; IEA
- NELFB (negative elongation factor complex member B): involved in, IBA; IEA

Genes annotated directly: involved in, IEA (16):
- SOX21 (SRY-box transcription factor 21)
- SETD6 (SET domain containing 6, protein lysine methyltransferase)
- FOXO4 (forkhead box O4)
- DNMT3L (DNA methyltransferase 3 like)
- EPOP (elongin BC and polycomb repressive complex 2 associated protein)
- DLL4 (delta like canonical Notch ligand 4)
- METTL5 (methyltransferase 5, N6-adenosine)
- PSMD11 (proteasome 26S subunit, non-ATPase 11)
- SETD2 (SET domain containing 2, histone lysine methyltransferase)
- ZNF281 (zinc finger protein 281)
- ESR1 (estrogen receptor 1)
- SMAD5 (SMAD family member 5)
- OSR1 (odd-skipped related transcription factor 1)
- MTF2 (metal response element binding transcription factor 2)
- JARID2 (jumonji and AT-rich interaction domain containing 2)
- BMP4 (bone morphogenetic protein 4)

Further genes annotated to more specific terms (60):
BATF, CORO1C, CTNNB1, ECE2, EDN1, EDNRA, ERBB4, FN1, FRZB, GFAP, GREM1, GSC, HAND2, HOXB4, HTR2B, JAG1, KBTBD8, LMBR1L, LOC479761, LOC609612, LRP6, MSI2, MYOCD, NOLC1, NOTCH1,
NRP1, NRP2, OTUD5, PEF1, PHACTR4, PTPRC, SEMA3A, SEMA3B, SEMA3C, SEMA3D, SEMA3E, SEMA3F, SEMA3G, SEMA4A, SEMA4B, SEMA4C, SEMA4D, SEMA4F, SEMA4G, SEMA5A, SEMA5B, SEMA6A, SEMA6B, SEMA6C, SEMA6D,
SEMA7A, SFRP1, SNAI2, SOX10, SOX8, SOX9, SRF, TBX2, TCOF1, TGFB2

GO term: stem cell differentiation
The process in which a relatively unspecialized cell acquires specialized features of a stem cell. A stem cell is a cell that retains the ability to divide and proliferate throughout life to provide progenitor cells that can differentiate into specialized cells.
Identifier: GO:0048863
Parent terms: is a cell differentiation
Child terms with annotated genes: cardioblast differentiation (7); neural crest cell differentiation (46); stem cell development (43); stem cell fate commitment (4); hematopoietic stem cell differentiation (4); mesenchymal stem cell differentiation (1)
